# LINC01123

Organism: Homo sapiens
Source: Enrichr library lncHUB lncRNA Co-Expression
Set type: genes whose expression correlates most with the named gene across public RNA-seq samples
Resource: https://amp.pharm.mssm.edu/lnchub/

Genes (100):
ABHD11, ACSL5, ADAP1, AKAP1, ANKS6, ANO9, ANXA11, AP1M2, ARHGAP27, ARHGAP8, ARHGEF16, ARRDC1, ASCL2, ATP2C2, B3GNT3, BICDL2, C1orf210, C2orf15, CAPN10, CASP6, CCDC183, CDC50B, CDH17, CDS1, CDX1,
CDX2, CGN, CHMP4B, CHMP4C, CLDN3, CLDN4, CLDN7, CNKSR1, COX19, CRB3, DLG3, ELF3, ELMO3, ENGASE, ENTPD6, EPCAM, EPHB2, EPS8L2, EPS8L3, ESRP2, ETS2, FBXO34, GALNT12, GPR35, HOXB9,
ICA1, IL17RE, ILDR1, KCNK5, KCNQ1, KDF1, KRTAP5-1, KRTCAP3, LLGL2, LSR, MAP3K21, MAPK13, MARVELD2, MARVELD3, MISP, MNX1, MROH1, MST1R, MYH14, NSUN7, OCLN, PPP1R13B, PRR15L, PRR5-ARHGAP8, PRRG2,
PRSS8, PTPN3, R3HDML, RAB25, RALGAPA2, RASSF7, RNF43, RPIA, SACK1E, SH2D3A, SH3YL1, SLC29A2, SLC44A3, SLC67A2, SMPDL3B, SPIRE2, SRC, ST14, TMC4, TMEM125, TMEM141, TMEM63A, TRABD2A, VIL1, ZDHHC6
